Organism: Gallus gallus
Source: Gene Ontology annotations
Aspect: molecular function
Evidence codes: IBA biological aspect of ancestor; IEA electronic annotation

Genes annotated directly (1):
- GYS2 (glycogen synthase 2): enables, IEA; IBA

GO term: alpha-1,4-glucan glucosyltransferase (UDP-glucose donor) activity
Catalysis of the reaction: [(1->4)-alpha-D-glucosyl](n) + UDP-alpha-D-glucose = [(1->4)-alpha-D-glucosyl](n+1) + H+ + UDP.
Identifier: GO:0004373
Synonyms: glycogen (starch) synthetase activity; glyucogen (starch) synthase activity
Parent terms: is a alpha-1,4-glucan glucosyltransferase (NDP-glucose donor) activity; is a UDP-glucosyltransferase activity
